microRNA set: alpha-1,6-mannosylglycoprotein 2-beta-N-acetylglucosaminyltransferase activity (GO:0008455)
Species: Homo sapiens
Database: miEAA, GO Annotations indirect mature

microRNAs (1):
hsa-miR-30c-5p
